MYCN (human)
Homo sapiens, Enrichr library TRANSFAC and JASPAR PWMs

Set type: genes with a predicted binding motif of a transcription factor near the promoter
Resource: http://jaspar.genereg.net/html/DOWNLOAD/

Genes (42):
AP2A2, CDX2, CENPU, COMMD3, COMMD3-BMI1, DDX49, DENND3, DOC2A, DUOX1, DUSP22, EEF1A2, FOSL2, FOXO3, GAPVD1, HOOK1, ICA1L, KRT5, LCOR, LSM7, MAML3, MIMS2, MST1, MUC5B, NEDD1, PHYHIPL,
PRDM15, PTK2, RNF123, ROPN1L, SAFB, SARAF, SMARCA4, SMCHD1, SPNS2, SS18L1, STRN4, TTC33, UHRF1, URB2, VAV2, WWP1, ZNF652
